# Blood-granulocyte

Organism: Homo sapiens
Source: Enrichr library Tabula Sapiens
Set type: marker genes of a cell type
Resource: https://tabula-sapiens-portal.ds.czbiohub.org/

Genes (101):
- ACTG1 (actin gamma 1)
- B2M (beta-2-microglobulin)
- CD74 (CD74 molecule)
- EEF1A1 (eukaryotic translation elongation factor 1 alpha 1)
- EEF1B2 (eukaryotic translation elongation factor 1 beta 2)
- EIF1 (eukaryotic translation initiation factor 1)
- FAU (FAU ubiquitin like and ribosomal protein S30 fusion)
- FTH1 (ferritin heavy chain 1)
- FTL (ferritin light chain)
- GAPDH (glyceraldehyde-3-phosphate dehydrogenase)
- HLA-B (major histocompatibility complex, class I, B)
- HLA-DPA1 (major histocompatibility complex, class II, DP alpha 1)
- HLA-DQA1 (major histocompatibility complex, class II, DQ alpha 1)
- HLA-DRA (major histocompatibility complex, class II, DR alpha)
- LGALS1 (galectin 1)
- LYZ (lysozyme)
- MT-ATP6 (mitochondrially encoded ATP synthase 6)
- MT-CO1 (mitochondrially encoded cytochrome c oxidase I)
- MT-CO2 (mitochondrially encoded cytochrome c oxidase II)
- MT-CO3 (mitochondrially encoded cytochrome c oxidase III)
- MT-CYB (mitochondrially encoded cytochrome b)
- MYL6 (myosin light chain 6)
- NACA (nascent polypeptide associated complex subunit alpha)
- OAZ1 (ornithine decarboxylase antizyme 1)
- PTMA (prothymosin alpha)
- RACK1 (receptor for activated C kinase 1)
- RPL10A (ribosomal protein L10a)
- RPL11 (ribosomal protein L11)
- RPL12 (ribosomal protein L12)
- RPL13A (ribosomal protein L13a)
- RPL14 (ribosomal protein L14)
- RPL15 (ribosomal protein L15)
- RPL18 (ribosomal protein L18)
- RPL18A (ribosomal protein L18a)
- RPL19 (ribosomal protein L19)
- RPL21 (ribosomal protein L21)
- RPL23A (ribosomal protein L23a)
- RPL26 (ribosomal protein L26)
- RPL27 (ribosomal protein L27)
- RPL27A (ribosomal protein L27a)
- RPL28 (ribosomal protein L28)
- RPL29 (ribosomal protein L29)
- RPL3 (ribosomal protein L3)
- RPL30 (ribosomal protein L30)
- RPL32 (ribosomal protein L32)
- RPL34 (ribosomal protein L34)
- RPL35 (ribosomal protein L35)
- RPL35A (ribosomal protein L35a)
- RPL36 (ribosomal protein L36)
- RPL37 (ribosomal protein L37)
- RPL37A (ribosomal protein L37a)
- RPL39 (ribosomal protein L39)
- RPL41 (ribosomal protein L41)
- RPL5 (ribosomal protein L5)
- RPL6 (ribosomal protein L6)
- RPL7A (ribosomal protein L7a)
- RPL8 (ribosomal protein L8)
- RPL9 (ribosomal protein L9)
- RPLP0 (ribosomal protein lateral stalk subunit P0)
- RPLP1 (ribosomal protein lateral stalk subunit P1)
- RPLP2 (ribosomal protein lateral stalk subunit P2)
- RPS10 (ribosomal protein S10)
- RPS11 (ribosomal protein S11)
- RPS13 (ribosomal protein S13)
- RPS14 (ribosomal protein S14)
- RPS15 (ribosomal protein S15)
- RPS15A (ribosomal protein S15a)
- RPS16 (ribosomal protein S16)
- RPS18 (ribosomal protein S18)
- RPS19 (ribosomal protein S19)
- RPS2 (ribosomal protein S2)
- RPS20 (ribosomal protein S20)
- RPS21 (ribosomal protein S21)
- RPS23 (ribosomal protein S23)
- RPS24 (ribosomal protein S24)
- RPS25 (ribosomal protein S25)
- RPS26 (ribosomal protein S26)
- RPS27 (ribosomal protein S27)
- RPS27A (ribosomal protein S27a)
- RPS28 (ribosomal protein S28)
- RPS29 (ribosomal protein S29)
- RPS3 (ribosomal protein S3)
- RPS3A (ribosomal protein S3A)
- RPS4X (ribosomal protein S4 X-linked)
- RPS5 (ribosomal protein S5)
- RPS6 (ribosomal protein S6)
- RPS7 (ribosomal protein S7)
- RPS8 (ribosomal protein S8)
- RPS9 (ribosomal protein S9)
- RPSA (ribosomal protein SA)
- S100A4 (S100 calcium binding protein A4)
- S100A6 (S100 calcium binding protein A6)
- S100A8 (S100 calcium binding protein A8)
- S100A9 (S100 calcium binding protein A9)
- S100B (S100 calcium binding protein B)
- SNX3 (sorting nexin 3)
- TMSB10 (thymosin beta 10)
- TMSB4X (thymosin beta 4 X-linked)
- TPT1 (tumor protein, translationally-controlled 1)
- UBA52 (ubiquitin A-52 residue ribosomal protein fusion product 1)
- VIM (vimentin)
